Compound: NSC622141
Species: Homo sapiens
Database: DSigDB
Evidence: PubChem bioassay activity

Targets (1):
- POLK (DNA polymerase kappa): Potency 26.6795 uM
